Organism: Danio rerio
Source: Gene Ontology annotations
Aspect: molecular function
Evidence codes: IBA biological aspect of ancestor; IEA electronic annotation

Genes annotated directly (1):
- dusp10: enables, IEA

Genes annotated directly: enables, IBA (5):
dusp26 dusp29 dusp3a si:ch211-223p8.8 styxl2

Further genes annotated to more specific terms (9):
dusp1, dusp16, dusp28, dusp5, dusp7, dusp8b, si:ch1073-184j22.2, si:ch211-195b15.8, si:dkey-175m17.7

GO term: MAP kinase phosphatase activity
Catalysis of the reaction: a phosphorylated MAP kinase + H2O = a MAP kinase + phosphate.
Identifier: GO:0033549
Synonyms: MAPK phosphatase activity
Parent terms: is a phosphoprotein phosphatase activity
Child terms with annotated genes: MAP kinase tyrosine/serine/threonine phosphatase activity (10); MAP kinase tyrosine phosphatase activity (6)
